Phenotype: Motor deterioration
Species: Homo sapiens
Database: Human Phenotype Ontology gene annotations
Description: Loss of previously present motor (i.e., movement) abilities.
Identifier: HP:0002333
Synonyms: Progressive degeneration of movement
Parent terms: is a Mental deterioration

Genes with this phenotype in their diseases (21):
- AQP4 (aquaporin 4): Megalencephalic leukoencephalopathy with subcortical cysts (ORPHA:2478, frequent)
- CLN5 (CLN5 lysosomal BMP synthase): neuronal ceroid lipofuscinosis 5 (OMIM:256731)
- CLN6 (CLN6 transmembrane ER protein): ceroid lipofuscinosis, neuronal, 6A (OMIM:601780)
- CLN8 (CLN8 transmembrane ER and ERGIC protein): Northern epilepsy (ORPHA:1947, frequent)
- GALC (galactosylceramidase): Krabbe disease (OMIM:245200)
- GPRC5B (G protein-coupled receptor class C group 5 member B): Megalencephalic leukoencephalopathy with subcortical cysts (ORPHA:2478, frequent); megalencephalic leukoencephalopathy with subcortical cysts 3 (OMIM:620447, 3/3)
- GRIN2A (glutamate ionotropic receptor NMDA type subunit 2A): Developmental and epileptic encephalopathy with spike-wave activation in sleep (ORPHA:725, occasional)
- HEPACAM (hepatic and glial cell adhesion molecule): Megalencephalic leukoencephalopathy with subcortical cysts (ORPHA:2478, frequent)
- HGSNAT (heparan-alpha-glucosaminide N-acetyltransferase): mucopolysaccharidosis type 3C (OMIM:252930, 12/21)
- MECP2 (methyl-CpG binding protein 2): Rett syndrome (OMIM:312750, 2/2)
- MLC1 (modulator of VRAC current 1): Megalencephalic leukoencephalopathy with subcortical cysts (ORPHA:2478, frequent)
- NOTCH3 (notch receptor 3): CADASIL (ORPHA:136, occasional)
- PDHA1 (pyruvate dehydrogenase E1 subunit alpha 1): pyruvate dehydrogenase E1-alpha deficiency (OMIM:312170, 1/1)
- PLEKHG4 (pleckstrin homology and RhoGEF domain containing G4): Spinocerebellar ataxia type 4 (ORPHA:98765, frequent)
- PRKAR1B (protein kinase cAMP-dependent type I regulatory subunit beta): PRKAR1B-related neurodegenerative dementia with intermediate filaments (ORPHA:412066, very frequent)
- PSAP (prosaposin): metachromatic leukodystrophy due to saposin B deficiency (OMIM:249900, 1/1)
- RBM28 (RNA binding motif protein 28): ANE syndrome (ORPHA:157954, frequent); ANE syndrome (OMIM:612079, 5/5)
- SDHA (succinate dehydrogenase complex flavoprotein subunit A): Isolated succinate-CoQ reductase deficiency (ORPHA:3208, frequent)
- SDHAF1 (succinate dehydrogenase complex assembly factor 1): Isolated succinate-CoQ reductase deficiency (ORPHA:3208, frequent)
- SDHB (succinate dehydrogenase complex iron sulfur subunit B): Isolated succinate-CoQ reductase deficiency (ORPHA:3208, frequent)
- SDHD (succinate dehydrogenase complex subunit D): Isolated succinate-CoQ reductase deficiency (ORPHA:3208, frequent)
